GO term: nucleoside transport
Species: Bos taurus
Database: Gene Ontology annotations
Description: The directed movement of a nucleoside, a nucleobase linked to either beta-D-ribofuranose (ribonucleoside) or 2-deoxy-beta-D-ribofuranose, (a deoxyribonucleotide), into, out of or within a cell, or between cells, by means of some agent such as a transporter or pore.
Identifier: GO:0015858
Parent terms: is a nucleobase-containing compound transport; is a carbohydrate derivative transport
Child terms with annotated genes: pyrimidine nucleoside transport (5); adenosine transport (5); inosine transport (4); nucleoside transmembrane transport (8)
Aspect: biological process
Evidence codes: IEA electronic annotation; ISS sequence or structural similarity

Genes annotated directly (3):
- SLC29A2 (solute carrier family 29 member 2): involved in, IEA
- SLC29A3 (solute carrier family 29 member 3): involved in, IEA; ISS
- SLC29A1 (solute carrier family 29 member 1): involved in, IEA

Further genes annotated to more specific terms (5):
- SLC28A3 (solute carrier family 28 member 3)
- SLC29A4 (solute carrier family 29 member 4)
- SLC28A2 (solute carrier family 28 member 2)
- SLC25A26 (solute carrier family 25 member 26)
- SLC28A1 (solute carrier family 28 member 1)
